Transcription factor: MXI1 (MAX interactor 1, dimerization protein)
Species: Homo sapiens
Database: ChEA3 tissue library, all tissues
Content: genes co-expressed with the factor in samples of this tissue

Co-expressed genes (300):
MARCHF8, EPB41, DCAF12, BNIP3L, MKRN1, SLC25A37, TENT5C, SNCA, FOXO3, RIOK3, TRIM58, YOD1, FBXO7, TCP11L2, ADIPOR1, FECH, MBNL3, SMCHD1, WNK1, DMTN, RNF10, SORL1, SPATA20P1, KAT2B, RNF11,
LRRK2, AP000769.1, MARF1, WDR26, TMCC2, STRADB, IFIT1B, TBCEL, LYST, EPB42, MIMS2, AC017035.2, GOLGA5P1, HECA, CR1, ATM, KDM7A, OSBP2, CPEB4, HERC1, SSH2, PPP3R1, BCL2L1, SHOC1, UBE2H,
RBM38, ALAS2, SPTB, FOXO4, LRRC40, PPM1A, HEMGN, XRN1, USP15, CREBRF, NATD1, ANK1, TSPAN5, RNF213, GSPT1, OGA, ZZEF1, GPCPD1, RPS20P31, OR2W3, SESN3, BLTP1, CDKN1B, BOD1L1, RIPOR2,
TMEM14EP, ARHGAP26, TATDN2P2, PTPRC, GYPC, DOCK11, CDCA4P4, MXD1, MTND5P24, ZBTB18, BPGM, UBXN6, ANKRD44, TRANK1, TSPO2, DNAJB2, KLRC4, HECTD4, ATP11B, DOCK8, FRY, FYN, RNF149, RASSF2, AKAP13,
PTPRJ, HBM, TMEM154, WDFY3, ANKRD34A, MEGF9, KAT6A, PLXNC1, GAREM1, GVINP1, LPIN2, GPR162, TRBV19, ATP1B2, RBM33, CFLAR, KDM3A, NCOA4, RESF1, XPO7, ITGA4, DDX6, WASF3, MTURN, RTEL1P1,
MTMR10, TLR1, XK, R3HDM4, SIK3, QKI, UTRN, IQSEC1, SYT11, KY, TRIM10, GMPR, ARHGEF12, DHRS12, MEFV, PHOSPHO1, RNF144A, SOS2, MORC3, PIP4K2A, RP5-1174J21.2, KIAA0513, DDX60L, UBR2, RUNDC3A,
FAM168A, INSYN2B, NIBAN1, FCGR1BP, KBTBD11, MTCYBP23, ZER1, SYNE1, FYB1, PLEKHB1, TRAK2, ITPKB, KLF3, KIF1B, NIN, FRYL, SLC12A6, RBBP8P1, MICAL2, CTB-133G6.1, AHNAK, MAP6, MYCBP2, MED13L, CTNND2,
GPRC5B, ATP1A2, RP11-925D8.3, SLC22A15, SLC25A39, PHF11, TUT7, NCOA1, PPP2R5B, USP12, HSPE1P18, BTN3A1, PDSS1P1, KCNJ10, SLC2A3P2, OPTN, PHF21A, SYNE2, BCL11B, FKBP8, NDRG2, MAP3K2, ERBIN, RP11-437B10.1, SPAG9,
JAZF1, OGFRL1, IRS2, DDX17, YBX3, SLC6A9, NSD3, ERFE, SPG11, SMG1, GBP5, IL17D, RANBP10, MTND5P28, NLRP1, NDFIP1, DENND5A, NUDT4, HBA1, TMOD1, MTND5P32, EIF4E3, MYLIP, YPEL3, HIPK2,
CTC-756D1.1, GAS7, RUFY3, ACSL6, HBD, GNAO1, SIAH2, GATAD2B, PCGF5, SLAIN1, CCNG2, DTNA, B3GAT1, KMT2E, DIP2B, VPS13C, RP11-402J7.2, CCNI, ATP8A1, MECP2, SEPTIN4, PIM1, MLN, MCTP2, RLF,
NPAS3, MBP, IGF2R, SEC62, STK4, IDS, TTLL7, GPR37L1, YPEL4, YPEL2, FHDC1, SIPA1L2, MIGA1, STEAP4, THRA, AMER2, SDE2, PAQR6, DNAJC6, PHLPP1, CHD2, GABBR1, RPL23AP23, RAB6B, BAG1,
SPECC1, TPPP, CLIP3, LGI3, SLC22A17, AHSP, SECISBP2L, PPM1L, CADM3, GPR155, GPR146, SEC14L1, PRKCB, GCA, S100B, KIF5A, PCMTD1, PARP8, APLP1, SCD5, NYAP1, AC013264.1, KMT2C, RAB5B, TET2
